# Insulin-resistance syndrome type A

Organism: Homo sapiens
Source: Orphanet rare diseases and associated genes

A rare insulin-resistance syndrome characterized by marked hyperinsulinemia, frequently associated with glucose tolerance abnormalities or diabetes, acanthosis nigricans, and hyperandrogenism in females.

Associated genes (1):
- INSR (insulin receptor): disease-causing germline mutation(s), PMID:8288049 PMID:20339196

Identifier: ORPHA:2297
Parent terms: is a Rare insulin-resistance syndrome; is a Rare female infertility due to an anomaly of ovarian function of genetic origin; is a Rare female infertility due to an anomaly of ovarian function
